Phenotype: Focal segmental glomerulosclerosis
Organism: Homo sapiens
Source: Human Phenotype Ontology gene annotations
Segmental accumulation of scar tissue in individual (but not all) glomeruli.
Identifier: HP:0000097
Synonyms: Focal and segmental glomerular sclerosis; Focal and segmental glomerulosclerosis; focal glomerulosclerosis
Parent terms: is a Glomerular sclerosis

Genes with this phenotype in their diseases (80):
- TP53RK (TP53 regulating kinase): Galloway-Mowat syndrome 4 (OMIM:617730, 1/4)
- MTX2 (metaxin 2): mandibuloacral dysplasia progeroid syndrome (OMIM:619127, 3/7)
- CD2AP (CD2 associated protein): focal segmental glomerulosclerosis 3, susceptibility to (OMIM:607832); Hereditary steroid-resistant nephrotic syndrome (ORPHA:656, frequent)
- ANLN (anillin, actin binding protein): Hereditary steroid-resistant nephrotic syndrome (ORPHA:656, frequent); focal segmental glomerulosclerosis 8 (OMIM:616032, 9/9)
- CRB2 (crumbs cell polarity complex component 2): Hereditary steroid-resistant nephrotic syndrome (ORPHA:656, frequent); focal segmental glomerulosclerosis 9 (OMIM:616220, 4/4)
- WDR4 (WDR4 tRNA N7-guanosine methyltransferase non-catalytic subunit): Galloway-Mowat syndrome 6 (OMIM:618347, 2/4)
- MAGI2 (membrane associated guanylate kinase, WW and PDZ domain containing 2): Hereditary steroid-resistant nephrotic syndrome (ORPHA:656, frequent)
- G6PC1 (glucose-6-phosphatase catalytic subunit 1): glycogen storage disease due to glucose-6-phosphatase deficiency type IA (OMIM:232200)
- GAPVD1 (GTPase activating protein and VPS9 domains 1): Hereditary steroid-resistant nephrotic syndrome (ORPHA:656, frequent)
- NUP107 (nucleoporin 107): Galloway-Mowat syndrome 7 (OMIM:618348, 3/7); nephrotic syndrome, type 11 (OMIM:616730, 8/10); Hereditary steroid-resistant nephrotic syndrome (ORPHA:656, frequent)
- ARHGDIA (Rho GDP dissociation inhibitor alpha): Hereditary steroid-resistant nephrotic syndrome (ORPHA:656, frequent)
- MT-CO2 (mitochondrially encoded cytochrome c oxidase II): MELAS (ORPHA:550, occasional)
- DAAM2 (dishevelled associated activator of morphogenesis 2): Hereditary steroid-resistant nephrotic syndrome (ORPHA:656, frequent); nephrotic syndrome, type 24 (OMIM:619263, 4/4)
- CLCNKB (chloride voltage-gated channel Kb): Gitelman syndrome (ORPHA:358, very rare)
- NUP37 (nucleoporin 37): Hereditary steroid-resistant nephrotic syndrome (ORPHA:656, frequent)
- SLC12A3 (solute carrier family 12 member 3): Gitelman syndrome (ORPHA:358, very rare)
- NUP93 (nucleoporin 93): nephrotic syndrome, type 12 (OMIM:616892, 5/5); Hereditary steroid-resistant nephrotic syndrome (ORPHA:656, frequent)
- LAMB2 (laminin subunit beta 2): LAMB2-related infantile-onset nephrotic syndrome (OMIM:614199, 2/3)
- SGPL1 (sphingosine-1-phosphate lyase 1): nephrotic syndrome 14 (OMIM:617575, 2/4)
- COQ8B (coenzyme Q8B): Hereditary steroid-resistant nephrotic syndrome (ORPHA:656, frequent); nephrotic syndrome, type 9 (OMIM:615573, 12/13)
- JAG1 (jagged canonical Notch ligand 1): Alagille syndrome due to a JAG1 point mutation (OMIM:118450, 2/187)
- MT-ND1 (mitochondrially encoded NADH dehydrogenase 1): MELAS (ORPHA:550, occasional)
- TRPC6 (transient receptor potential cation channel subfamily C member 6): focal segmental glomerulosclerosis 2 (OMIM:603965); Hereditary steroid-resistant nephrotic syndrome (ORPHA:656, frequent)
- MT-CO1 (mitochondrially encoded cytochrome c oxidase I): MELAS (ORPHA:550, occasional)
- MT-TQ (mitochondrially encoded tRNA glutamine): MELAS (ORPHA:550, occasional)
- SMARCAL1 (SNF2 related chromatin remodeling annealing helicase 1): Schimke immuno-osseous dysplasia (ORPHA:1830, very frequent); Schimke immuno-osseous dysplasia (OMIM:242900, 3/3)
- MYO1E (myosin IE): Hereditary steroid-resistant nephrotic syndrome (ORPHA:656, frequent); focal segmental glomerulosclerosis 6 (OMIM:614131, 4/4)
- ITGA3 (integrin subunit alpha 3): epidermolysis bullosa, junctional 7, with interstitial lung disease and nephrotic syndrome (OMIM:614748, 3/3)
- MT-TH (mitochondrially encoded tRNA histidine): MELAS (ORPHA:550, occasional)
- NUP85 (nucleoporin 85): Hereditary steroid-resistant nephrotic syndrome (ORPHA:656, frequent); nephrotic syndrome, type 17 (OMIM:618176, 3/3)
- MT-TW (mitochondrially encoded tRNA tryptophan): MELAS (ORPHA:550, occasional)
- COQ2 (coenzyme Q2, polyprenyltransferase): coenzyme Q10 deficiency, primary, 1 (OMIM:607426, 1/1)
- KANK2 (KN motif and ankyrin repeat domains 2): Hereditary steroid-resistant nephrotic syndrome (ORPHA:656, frequent)
- CLCN5 (Cl-/H+ antiporter 5): low molecular weight proteinuria with hypercalciuric nephrocalcinosis (OMIM:308990)
- PAX2 (paired box 2): focal segmental glomerulosclerosis 7 (OMIM:616002); Hereditary steroid-resistant nephrotic syndrome (ORPHA:656, frequent)
- MT-CO3 (mitochondrially encoded cytochrome c oxidase III): MELAS (ORPHA:550, occasional)
- MT-TL1 (mitochondrially encoded tRNA leucine 1 (UUA/G)): MELAS (ORPHA:550, occasional)
- APOL1 (apolipoprotein L1): Hereditary steroid-resistant nephrotic syndrome (ORPHA:656, frequent); focal segmental glomerulosclerosis 4, susceptibility to (OMIM:612551)
- LAMA5 (laminin subunit alpha 5): Hereditary steroid-resistant nephrotic syndrome (ORPHA:656, frequent); nephrotic syndrome, IIa 26 (OMIM:620049, 2/2)
- ANKFY1 (ankyrin repeat and FYVE domain containing 1): Hereditary steroid-resistant nephrotic syndrome (ORPHA:656, frequent)
- LAGE3 (L antigen family member 3): Galloway-Mowat syndrome 2, X-linked (OMIM:301006, 2/3)
- INF2 (inverted formin 2): Hereditary steroid-resistant nephrotic syndrome (ORPHA:656, frequent); focal segmental glomerulosclerosis 5 (OMIM:613237); Charcot-Marie-Tooth disease dominant intermediate E (OMIM:614455)
- NPHS1 (NPHS1 adhesion molecule, nephrin): Hereditary steroid-resistant nephrotic syndrome (ORPHA:656, frequent)
- SCARB2 (scavenger receptor class B member 2): action myoclonus-renal failure syndrome (OMIM:254900)
- WDR73 (WD repeat domain 73): Galloway-Mowat syndrome 1 (OMIM:251300)
- NARS2 (asparaginyl-tRNA synthetase 2, mitochondrial): combined oxidative phosphorylation defect type 24 (OMIM:616239)
- APTX (aprataxin): coenzyme Q10 deficiency, primary, 1 (OMIM:607426, 1/1)
- MT-TF (mitochondrially encoded tRNA phenylalanine): MELAS (ORPHA:550, occasional)
- TBC1D8B (TBC1 domain family member 8B): Hereditary steroid-resistant nephrotic syndrome (ORPHA:656, frequent); nephrotic syndrome, type 20 (OMIM:301028, 2/3)
- SEC61A1 (SEC61 translocon subunit alpha 1): hyperuricemic nephropathy, familial juvenile type 4 (OMIM:617056, 1/1)
- MT-TS2 (mitochondrially encoded tRNA serine 2 (AGU/C)): MELAS (ORPHA:550, occasional)
- MT-ND5 (mitochondrially encoded NADH dehydrogenase 5): MELAS (ORPHA:550, occasional)
- MT-ND6 (mitochondrially encoded NADH dehydrogenase 6): MELAS (ORPHA:550, occasional)
- REN (renin): familial juvenile hyperuricemic nephropathy type 2 (OMIM:613092)
- GGCX (gamma-glutamyl carboxylase): body skin hyperlaxity due to vitamin K-dependent coagulation factor deficiency (OMIM:610842, 1/1)
- VPS33A (VPS33A core subunit of CORVET and HOPS complexes): mucopolysaccharidosis-plus syndrome (OMIM:617303, 1/2)
- DKC1 (dyskerin pseudouridine synthase 1): Cataracts, Hearing Impairment, Nephrotic Syndrome, and Enterocolitis 1 (OMIM:301108, 1/15)
- ARHGAP24 (Rho GTPase activating protein 24): Hereditary steroid-resistant nephrotic syndrome (ORPHA:656, frequent)
- MT-ND4 (mitochondrially encoded NADH dehydrogenase 4): MELAS (ORPHA:550, occasional)
- NPHS2 (NPHS2 stomatin family member, podocin): Hereditary steroid-resistant nephrotic syndrome (ORPHA:656, frequent); nephrotic syndrome, type 2 (OMIM:600995)
- KIRREL1 (kirre like nephrin family adhesion molecule 1): nephrotic syndrome, type 23 (OMIM:619201, 1/2)
- NUP133 (nucleoporin 133): Galloway-Mowat syndrome 8 (OMIM:618349, 3/3); Hereditary steroid-resistant nephrotic syndrome (ORPHA:656, frequent); nephrotic syndrome, type 18 (OMIM:618177, 2/2)
- COL4A3 (collagen type IV alpha 3 chain): Autosomal recessive Alport syndrome (ORPHA:88919, occasional); Hereditary steroid-resistant nephrotic syndrome (ORPHA:656, frequent)
- NUP160 (nucleoporin 160): Hereditary steroid-resistant nephrotic syndrome (ORPHA:656, frequent); nephrotic syndrome, type 19 (OMIM:618178, 1/2)
- SLC37A4 (solute carrier family 37 member 4): glycogen storage disease Ib (OMIM:232220); glycogen storage disease Ib (OMIM:232240)
- TPRKB (TP53RK binding protein): Galloway-Mowat syndrome 5 (OMIM:617731, 2/2)
- LMX1B (LIM homeobox transcription factor 1 beta): Salcedo Syndrome (OMIM:256020, 5/8)
- ACTN4 (actinin alpha 4): focal segmental glomerulosclerosis 1 (OMIM:603278, 1/1); Hereditary steroid-resistant nephrotic syndrome (ORPHA:656, frequent)
- AVIL (advillin): Hereditary steroid-resistant nephrotic syndrome (ORPHA:656, frequent)
- NEK8 (NIMA related kinase 8): polycystic kidney disease 8 (OMIM:620903, 2/2)
- COL4A4 (collagen type IV alpha 4 chain): Autosomal recessive Alport syndrome (ORPHA:88919, occasional)
- MT-TS1 (mitochondrially encoded tRNA serine 1 (UCN)): MELAS (ORPHA:550, occasional)
- WT1 (WT1 transcription factor): Frasier syndrome (ORPHA:347, very frequent); Hereditary steroid-resistant nephrotic syndrome (ORPHA:656, frequent); nephrotic syndrome type 4 (OMIM:256370, occasional); 2 more
- NOP10 (NOP10 ribonucleoprotein): Cataracts, Hearing Impairment, Nephrotic Syndrome, and Enterocolitis 2 (OMIM:620425, 1/2)
- EMP2 (epithelial membrane protein 2): Hereditary steroid-resistant nephrotic syndrome (ORPHA:656, frequent)
- COQ6 (coenzyme Q6, monooxygenase): familial steroid-resistant nephrotic syndrome with sensorineural deafness (OMIM:614650, 7/8)
- PLCE1 (phospholipase C epsilon 1): Hereditary steroid-resistant nephrotic syndrome (ORPHA:656, frequent); nephrotic syndrome, type 3 (OMIM:610725, 3/10)
- PSKH1 (protein serine kinase H1): cholestasis, progressive familial intrahepatic, 13 (OMIM:620962, 2/2)
- PTPRO (protein tyrosine phosphatase receptor type O): nephrotic syndrome, type 6 (OMIM:614196, 1/2); Hereditary steroid-resistant nephrotic syndrome (ORPHA:656, frequent)
- NUP205 (nucleoporin 205): nephrotic syndrome, type 13 (OMIM:616893); Hereditary steroid-resistant nephrotic syndrome (ORPHA:656, frequent)
